Organism: Homo sapiens
Source: Enrichr library DSigDB
Set type: genes related to a drug: targets, kinase assay hits, perturbation signatures and literature links
Resource: http://tanlab.ucdenver.edu/DSigDB/DSigDBv1.0/

Genes (61):
TNNC1, KCNE1, ABCC2, USP1, CYP1A2, TNF, ABCB11, KCNQ1, IYD, PLA2G1B, AKR1C1, IL6, SLC12A5, PTGER2, EYA3, ADIPOQ, LPL, NOD1, PLIN1, VDR, POLB, AKR1C4, CYP2C19, PPARG, CRHR2,
HSPB1, SLC2A9, SLC22A12, ABHD5, CYP2C9, HCRTR1, NR3C1, SLC22A6, NOD2, NCOR2, KCNJ1, TNNI3, GMNN, EYA2, CRP, ABCB1, PLK1, ESR1, HPGD, IL1A, ABCC1, NR2E3, CRHBP, HSD17B10, AKR1C3,
ABCC6, TSHR, TNNT2, IL1B, ATG4B, HIF1A, AKR1C2, GFER, MCL1, PLIN5, S1PR1

Gene list: benzbromarone CTD 00005480
